Organism: Homo sapiens
Source: Harmonizome dataset GO Biological Process Annotations 2023
Set type: biological process
Association: gene-biological process associations from curated gene annotations
Measurement: association by literature curation

Genes (87):
- ARHGAP28 (Rho GTPase activating protein 28)
- GOLGA2 (golgin A2)
- KDM1A (lysine demethylase 1A)
- SLPI (secretory leukocyte peptidase inhibitor)
- MITD1 (microtubule interacting and trafficking domain containing 1)
- GTPBP4 (GTP binding protein 4)
- LRPAP1 (LDL receptor related protein associated protein 1)
- DVL1 (dishevelled segment polarity protein 1)
- MAPK8 (mitogen-activated protein kinase 8)
- DDX11 (DEAD/H-box helicase 11)
- ITGB1BP1 (integrin subunit beta 1 binding protein 1)
- JAK2 (Janus kinase 2)
- CFHR1 (complement factor H related 1)
- MDFI (MyoD family inhibitor)
- AKT1 (AKT serine/threonine kinase 1)
- E2F1 (E2F transcription factor 1)
- CAMK1 (calcium/calmodulin dependent protein kinase I)
- PEX14 (peroxisomal biogenesis factor 14)
- SUMO1 (small ubiquitin like modifier 1)
- USP33 (ubiquitin specific peptidase 33)
- TMC8 (transmembrane channel like 8)
- DACT1 (dishevelled binding antagonist of beta catenin 1)
- GSK3B (glycogen synthase kinase 3 beta)
- SLN (sarcolipin)
- IFI16 (interferon gamma inducible protein 16)
- STYX (serine/threonine/tyrosine interacting protein)
- NES (nestin)
- ROCK1 (Rho associated coiled-coil containing protein kinase 1)
- AURKB (aurora kinase B)
- RALB (RAS like proto-oncogene B)
- DNAJB2 (DnaJ heat shock protein family (Hsp40) member B2)
- PPP1CA (protein phosphatase 1 catalytic subunit alpha)
- CARD16 (caspase recruitment domain family member 16)
- SORL1 (sortilin related receptor 1)
- IFIT1 (interferon induced protein with tetratricopeptide repeats 1)
- CYP2D7 (cytochrome P450 family 2 subfamily D member 7 (gene/pseudogene))
- BAX (BCL2 associated X, apoptosis regulator)
- EFHB (EF-hand domain family member B)
- DAB2 (DAB adaptor protein 2)
- GEMIN2 (gem nuclear organelle associated protein 2)
- GNL3L (G protein nucleolar 3 like)
- CAV1 (caveolin 1)
- NFKBIA (NFKB inhibitor alpha)
- TFAP4 (transcription factor AP-4)
- CFHR2 (complement factor H related 2)
- ILRUN (inflammation and lipid regulator with UBA-like and NBR1-like domains)
- CDKN1A (cyclin dependent kinase inhibitor 1A)
- PLN (phospholamban)
- PARK7 (Parkinsonism associated deglycase)
- TFIP11 (tuftelin interacting protein 11)
- RSF1 (remodeling and spacing factor 1)
- ZFPM1 (zinc finger protein, FOG family member 1)
- RACK1 (receptor for activated C kinase 1)
- AURKA (aurora kinase A)
- BAG2 (BAG cochaperone 2)
- DISC1 (DISC1 scaffold protein)
- SMO (smoothened, frizzled class receptor)
- CSNK1E (casein kinase 1 epsilon)
- XIRP1 (xin actin binding repeat containing 1)
- JUN (Jun proto-oncogene, AP-1 transcription factor subunit)
- BTAF1 (B-TFIID TATA-box binding protein associated factor 1)
- SP100 (SP100 nuclear body protein)
- PIN1 (peptidylprolyl cis/trans isomerase, NIMA-interacting 1)
- SUMO4 (small ubiquitin like modifier 4)
- HMGA2 (high mobility group AT-hook 2)
- CTNNBIP1 (catenin beta interacting protein 1)
- TMBIM6 (transmembrane BAX inhibitor motif containing 6)
- SYMPK (symplekin scaffold protein)
- PRKCD (protein kinase C delta)
- TLE5 (TLE family member 5, transcriptional modulator)
- IFIT2 (interferon induced protein with tetratricopeptide repeats 2)
- WAPL (WAPL cohesin release factor)
- GTF2F1 (general transcription factor IIF subunit 1)
- HABP4 (hyaluronan binding protein 4)
- PDGFB (platelet derived growth factor subunit B)
- SUMO3 (small ubiquitin like modifier 3)
- CFHR5 (complement factor H related 5)
- TTBK1 (tau tubulin kinase 1)
- PSME3IP1 (proteasome activator subunit 3 interacting protein 1)
- PEX19 (peroxisomal biogenesis factor 19)
- DKK1 (dickkopf Wnt signaling pathway inhibitor 1)
- GZMA (granzyme A)
- LEF1 (lymphoid enhancer binding factor 1)
- CPNE1 (copine 1)
- LRRK2 (leucine rich repeat kinase 2)
- CARD18 (caspase recruitment domain family member 18)
- ACTB (actin beta)

Set: negative regulation of binding
Any process that stops or reduces the rate or extent of binding, the selective interaction of a molecule with one or more specific sites on another molecule. (Gene Ontology, GO_0051100)
Link: http://amigo.geneontology.org/amigo/term/GO_0051100
